Organism: Homo sapiens
Source: Harmonizome dataset COMPARTMENTS Curated Protein Localization Evidence Scores
Set type: cellular component
Association: protein-cellular component associations by integrating evidence from manual literature curation
Measurement: association by literature curation

Genes (27):
MGA, PELP1, RUVBL1, RUVBL2, KAT8, SENP3, KMT2A, PRPF31, E2F6, RBBP5, INO80C, MAX, RNF2, CHD8, KANSL1, BACC1, PHF20, TEX10, WDR5, TAF7, TAF6, TAF4, TAF1, TAF9, MCRS1,
LAS1L, HCFC1

Gene set: mll1 complex
A protein complex that can methylate lysine-4 of histone H3. MLL1/MLL is the catalytic methyltransferase subunit, and the complex also contains the core components ASH2L, HCFC1/HCF1 WDR5 and RBBP5. (Gene Ontology, GO_0071339)
